Organism: Homo sapiens
Source: DisGeNET, all sources
Class: Disease or Syndrome

Score 0.3 or more (1):
HINT1

Score below 0.1, mostly text-mined (13):
- GJB1 (gap junction protein beta 1)
- PMP22 (peripheral myelin protein 22)
- KIF1B (kinesin family member 1B)
- MFN2 (mitofusin 2)
- GDAP1 (ganglioside induced differentiation associated protein 1)
- DYNC1H1 (dynein cytoplasmic 1 heavy chain 1)
- DNM2 (dynamin 2)
- HK1 (hexokinase 1)
- IGHMBP2 (immunoglobulin mu DNA binding protein 2)
- PRPS1 (phosphoribosyl pyrophosphate synthetase 1)
- LITAF (lipopolysaccharide induced TNF factor)
- SPTLC2 (serine palmitoyltransferase long chain base subunit 2)
- MAD2L1BP (MAD2L1 binding protein)

Disease: Inherited Peripheral Neuropathy
UMLS: C2932678
